GO term: chondrocyte proliferation
Species: Xenopus laevis
Database: Gene Ontology annotations
Description: The multiplication or reproduction of chondrocytes by cell division, resulting in the expansion of their population. A chondrocyte is a polymorphic cell that forms cartilage.
Identifier: GO:0035988
Synonyms: cartilage cell proliferation; chondrocyte cell proliferation
Parent terms: is a cell population proliferation
Aspect: biological process
Evidence codes: IEA electronic annotation

Genes annotated directly (1):
- mustn1.L (musculoskeletal, embryonic nuclear protein 1 L homeolog): acts upstream of or within, IEA
